# transmembrane transport from lysosomal lumen to cytosol

Organism: Sus scrofa
Source: Gene Ontology annotations
Aspect: biological process
Evidence codes: IEA electronic annotation

The directed movement of a solute from the lysosomal lumen across the lysosomal membrane and into the cytosol.

Genes annotated directly (1):
- SLC45A1 (solute carrier family 45 member 1): involved in, IEA

Further genes annotated to more specific terms (1):
- MFSD1 (major facilitator superfamily domain containing 1)

Identifier: GO:0170063
Synonyms: export from lysosome lumen to cytosol
Parent terms: is a lysosomal transport; is a vacuolar transmembrane transport
Child terms with annotated genes: dipeptide transmembrane transport from lysosomal lumen to cytosol (1)
